Disease: congenital disorder of glycosylation type IIg
Species: Caenorhabditis elegans
Database: Alliance of Genome Resources disease annotations
Description: A congenital disorder of glycosylation type II that has material basis in a mutation of the COG1 gene on chromosome 17q25.1.
Identifier: DOID:0070259
Synonyms: carbohydrate deficient glycoprotein syndrome type IIg; CDG2G; CDGII/COG1 cerebrocostomandibular-like syndrome; CDG IIG; CDGIIG; COG1 CONGENITAL DISORDER OF GLYCOSYLATION
Parent terms: is a congenital disorder of glycosylation type II; is a autosomal recessive disease
Evidence codes: IEA electronic annotation

Associated genes (1):
- cogc-1 (Conserved oligomeric Golgi complex subunit 1): implicated via orthology, IEA based on COG1 (Hsa)
